Organism: Homo sapiens
Source: Harmonizome dataset HPO Gene-Disease Associations
Set type: phenotype
Association: gene-phenotype associations by mapping disease genes to disease phenotypes
Measurement: association by data aggregation

Genes (252):
ACTA2, AGPAT2, AHI1, AKT3, ALDH7A1, AMPD2, ANKRD11, AP1S2, AP4E1, AP4M1, ARHGAP31, ARID1A, ARID1B, ARX, ASNS, ASPM, ASXL1, ATP6V0A2, ATXN1, ATXN2, ATXN3, B3GALNT2, B3GLCT, B3GNT1, B4GALT1,
B9D1, B9D2, BMP2, BMP4, BPNT2, BRCA2, BRIP1, BSCL2, BUB1, BUB1B, BUB3, C12orf57, CASK, CAV1, CC2D2A, CCDC22, CCDC88C, CCND2, CDKN1C, CEP290, CEP57, CHD7, CHL1, CHST14, CILK1,
CLP1, CNTN4, COG8, COL18A1, COL4A1, COL4A2, CPT2, CRBN, CRPPA, CTDP1, D2HGDH, DHCR24, DHCR7, DKC1, DOK7, DYNC2H1, DYNC2I1, DYNC2I2, EBP, EHMT1, EMG1, ERCC3, ERCC4, EVC, EVC2,
EXT1, EZH2, FANCA, FANCB, FANCC, FANCD2, FANCE, FANCF, FANCG, FANCI, FANCL, FANCM, FARS2, FBN1, FGFR2, FGFR3, FIG4, FKRP, FKTN, FLII, FLVCR2, FOS, FOXC1, FTO, GABRD,
GBA1, GCDH, GLB1, GLI3, GLUL, GPC3, GPC4, GPSM2, GRM1, GRN, H19, HDAC8, HEPACAM, HRAS, HSD17B4, HYLS1, IFT80, INPP5E, JAM3, KANK1, KANSL1, KCNAB2, KCNQ1OT1, KDM6A, KIF7,
KIFBP, KMT2D, KRAS, L1CAM, LAMA1, LARGE1, MBTPS2, MCPH1, MEF2C, MKS1, MOCS1, MOCS2, MRPS16, MT-CO1, MT-CO2, MT-CO3, MT-ND1, MT-ND4, MT-ND5, MT-ND6, MT-TF, MT-TH, MT-TL1, MT-TQ, MT-TS1,
MT-TS2, MT-TW, NDE1, NDN, NEK1, NEXMIF, NFIX, NIPBL, NPHP3, NRAS, NSD1, OCLN, OCRL, OFD1, OPHN1, PAFAH1B1, PALB2, PCNT, PDGFB, PDGFRB, PDHA1, PHGDH, PIEZO2, PIGO, PIK3CA,
PLG, PNKP, POMGNT1, POMGNT2, POMK, POMT1, POMT2, PRDM16, PSAT1, PTCH1, QARS, RAB18, RAD21, RAD51C, RAI1, RAPSN, RNASEH2A, RNASET2, RNF213, ROGDI, RPGRIP1, RPGRIP1L, RPS6KA3, RTEL1, RXYLT1,
SEMA3E, SETBP1, SH2B1, SHANK3, SIX6, SKI, SLC12A6, SLC20A2, SLC25A1, SLC25A19, SLC9A6, SLX4, SMARCA4, SMARCB1, SMARCE1, SMC1A, SMC3, SNIP1, SNRPN, SOX11, SOX9, SPG11, STAC3, SUCLA2, SUMF1,
TBC1D24, TBCE, TCTN2, TERT, TINF2, TMCO1, TMEM138, TMEM216, TMEM231, TMEM237, TMEM67, TNNI3, TREM2, TRIM37, TRPS1, TSFM, TUBA1A, TUBB2A, TYROBP, UBE3B, VPS13A, WASHC5, WDPCP, WDR35, YWHAE,
ZNF592, ZSWIM6

Set: ventriculomegaly
An increase in size of the ventricular system of the brain. (Human Phenotype Ontology, HP_0002119)
Link: http://compbio.charite.de/hpoweb/showterm?id=HP:0002119
